# abnormality of thyroid morphology

Organism: Homo sapiens
Source: Harmonizome dataset GWASdb SNP-Phenotype Associations
Set type: phenotype
Association: gene-phenotype associations by manual GWAS curation
Measurement: genetic association by data aggregation from genome-wide association and other genetic association studies

A structural abnormality of the thyroid gland. (Human Phenotype Ontology, HP_0011772)

Genes (7):
- CAPZB (capping actin protein of muscle Z-line subunit beta)
- FGF7 (fibroblast growth factor 7)
- FOXE1 (forkhead box E1)
- DIRC3 (disrupted in renal carcinoma 3)
- NRG1 (neuregulin 1)
- CARD9 (caspase recruitment domain family member 9)
- TMOD1 (tropomodulin 1)

Link: http://jjwanglab.org/gwasdb/gwasdb2/gwasdb2/go_trait/HP:0011772
